Organism: Danio rerio
Source: Alliance of Genome Resources disease annotations
Evidence codes: IEA electronic annotation; TAS traceable author statement

Associated genes (1):
- psap (prosaposin): implicated, TAS (f28) PMID:37183607 | implicated via orthology, IEA based on PSAP (Hsa), Psap (Mmu)

Disease: combined saposin deficiency
A sphingolipidosis characterized by absence of expression of both isoforms of PSAP (SAP1 and SAP2) resulting in hepatosplenomegaly and severe neurological disease that has material basis in homozygous or compound heterozygous mutation in PSAP on 10q22.1.
Identifier: DOID:0111330
Synonyms: COMBINED PSAP DEFICIENCY; combined SAP deficiency; encephalopathy due to prosaposin deficiency; prosaposin deficiency; PSAPD; SPHINGOLIPID ACTIVATOR PROTEIN 1 DEFICIENCY
Parent terms: is a metachromatic leukodystrophy
